Gene set: H3K36me3 G1E-ER4 mm9
Species: Mus musculus
Database: Enrichr library ENCODE Histone Modifications 2015
Set type: genes marked by a histone modification in a cell type, from ChIP-seq
Resource: http://genome.ucsc.edu/ENCODE/downloads.html

Genes (2902):
Ly6g6e, Ptrh1, Iqcc, Tedc2, Eef1a1, Ube2f, Paqr9, Rnf214, Pou5f2, Tmem94, Vps52, Gm20300, Psmc5, Pias2, Chd2, Zfp773, Spata24, Wdr7, Serpinb9f, Capza1, Snord68, Wwp2, Lypla1, Clasrp, 2610206C17Rik,
Fes, Pcnt, Pgap3, Tex261, Mir30d, Mir3074-2, Wdr6, Slc30a6, Emc3, Gm10814, Dhx8, Gzmm, Cnpy3, Srd5a3, Mien1, Pdap1, 1700101I11Rik, Spata17, Trnt1, Mir467b, Cyb5r3, Ipo5, Twf2, H2aj, Ap3d1,
Mtmr2, Rbm34, Laptm4a, Atrn, Zfp938, Defb7, Rbm26, Rsrc2, Tirap, Arl5b, Snord4a, Decr1, Cdc27, Pced1a, Atp5f1c, Rbm39, Slc16a6, Pard6a, R3hdm4, Ppil1, Mrpl24, Rwdd2b, Phospho2, Zfp809, Kif4,
Mark2, Yy1, Shprh, Ppt2, Qtgal, Snx32, Hlx, Zbtb12, Ccdc186, Slc25a39, Neil1, BC049635, Mir107, Ssx2ip, Zdhhc4, Wrap73, Anks1, Wwp1, Rnf151, Ppan, Sgpp2, Hba-a2, Septin11, Manea, Mtcp1,
Cdca2, Smc2, Cyb5a, Mylpf, Saxo6, Cyp26c1, Zfp935, Slc25a46, D030047H15Rik, Fancd2, Creb3, Cyp27b1, Mtdh, Zcchc10, Cfl1, Psmd1, Prcp, Avpi1, Adcy9, Afg3l2, Fscn3, Galnt4, 4930594C11Rik, Acad11, Fkbpl,
Plekha2, Abcb6, Setd3, Slc31a1, Socs6, 4933406D12Rik, Ufc1, Soat2, Acat2, Tmem116, Slc15a4, Ccdc191, Ppil6, Plekha8, Enpp1, Syt11, Commd1, Hus1b, Nutf2, Pcdh8, Tmem150a, Abcf3, Ralbp1, Lnx2, Ndufaf8, Apba3,
Ftsj1, Ccer2, Zbtb2, Irak1, Srxn1, Mir3064, Agpat3, Zfp664, Rce1, Egfl7, Gm6682, Gadd45g, Sumf2, Ttc28, Plek2, Slc6a9, Msmo1, Fam187a, Abhd17a, Zfp687, Naaladl1, Msh2, Fam174c, Dctpp1, Tchp,
Fbxw11, Psmb4, Mir101b, Smim8, 1810024B03Rik, Psmb5, Ormdl2, Nhlrc3, Tfe3, Gm15880, Zfp668, MIR1965, Scyl2, Dusp1, Rab33b, 9330133O14Rik, Mss51, Marchf7, Zfp606, Mir669p-2, Tfap4, Snora26, Hgs, Mef2b, Mir3057,
Mir3083, Cyp26a1, Cebpd, Zfp871, Als2, Aurkaip1, Sgms1os1, Aff1, Impdh2, Scaf11, Zfp646, Bub1b, Txnrd2, Vars1, Zfp760, Hint1, Pstk, Il1rl1, Rwdd3, Gxylt1, Lin7c, Snu13, Abcc4, Tufm, Bfar,
Hk1os, Tmem184a, Acad10, Ube2c, Fsbp, Pla2g6, 2810454H06Rik, Dedd2, Hinfp, C87436, Sharpin, Ppcs, Mtrr, Mest, Rnf216, Nbeal2, Sort1, Slc25a36, Camkmt, Mir3074-1, Ndufaf7, Sord, Atf1, Kdm6b, Nudt16,
Psmc4, STRA13, Psma4, Elovl1, Cpt1b, Bbip1, Gm16576, Hyal1, Rreb1, Ppm1e, Ftsj3, Spata2l, 4930444P10Rik, Ppih, Aldh9a1, Birc2, Serpinb9e, Mir3082, Mir1843b, Zxdc, Zbtb8os, Isoc2b, Yipf2, Rtcb, Ide,
Drc10, Phaf1, Zfp36l2, Ppib, Hes5, Zfp595, 1700109H08Rik, Atl3, Anapc1, Mir669p-1, Acadl, Msrb1, Mir671, Wdr1, Mta3, Slc17a9, Stmn1, Papolg, A230056J06Rik, Opa3, Rabep1, Smg8, Mcm10, Ccnd3, Slc7a6os,
Ubb-ps, Mtch1, Psap, Nagpa, Pomgnt1, Mageb3, Copz1, AI597479, Psmd3, Snora31, Pars2, Racgap1, Lysmd1, Sdhaf4, 4930579G18Rik, Psmd6, Rpl12, Gm614, Arl4a, Gna13, Snrnp200, Tmem161a, AI506816, Pmch, 2900097C17RIK, Aoc2,
Ints2, Sebox, Btbd9, Pnisr, Slc7a7, Mir674, Arl8b, Rbm15, Fto, Piezo1, Gm9958, 2010320M18Rik, Mbd3, Fyb1, Ubxn8, Lactb, Scyl3, Cdkn1a, Ilk, Adcy7, Snord83b, Mir3101, Endov, Slc17a5, Rngtt,
5730408K05Rik, H2ac18, Klhl23, Mir3107, Itpripl1, Socs2, Nkx1-2, Pip5k1b, Xrcc3, Ndufa12, Slc25a45, Hexim1, Acat1, Gtpbp4, Zfp597, Tma16, Tpcn1, Ric8a, Zfp672, Aard, Snw1, Vamp1, Bahd1, Armc1, Slc5a6,
Ormdl1, Mto1, Cyfip1, Zfp445, Zranb3, Slc25a32, Mea1, Zbtb5, Prss53, Zfp629, Cnbd2, Zfp933, AU040320, Lzts2, Zfp607a, 4933427D14Rik, Copg1, Btaf1, Slc25a19, Snora74a, Rpl15, Tut1, Ager, Coro7, Thsd4,
Snx3, Hsd11b2, Mir34c, Oscp1, Cyp4f41-ps, Mon1a, Plekhm2, Gtpbp2, Pak4, Rpl7a, Eef1e1, Wdr20rt, Slc26a11, Zfp39, Gm19434, Agl, Mcrip1, Cldn13, Acsl5, Lztr1, Spg7, Gucd1, Mir1931, Nudcd3, AI987944,
Gp9, Ppox, Atf5, Iqce, Ubxn1, Sco2, Mta2, Zfp787, Mllt1, Btbd8, Commd7, H2ac20, 4632427E13Rik, 4930471M09Rik, Zfp932, Mta1, Mir451a, Tti1, Slc30a7, BC051226, Mirlet7i, Sdhd, Mir3076, Hcfc1r1, Acadsb,
Snora64, Zdhhc9, Hycc2, Fam229b, Klhl28, Lonrf1, Acp1, Lat, Uxs1, Or4a75, Srp14, Gga1, Mir702, Slc25a37, U05342, LOC547349, Nucb1, Cpt1c, Hdac8, Zfp526, Orai2, Commd2, Dmrta2, E230016M11Rik, Rplp2-ps1,
Qprt, Sh2d5, Tsr2, Plekhg5, Ppil4, Dnaaf9, 3830408C21Rik, 1700102P08Rik, Mir499, Neurl4, 1110004F10Rik, Lmf2, Rpl32, C330018D20Rik, Rpl30, Psmb1, Dtwd2, Use1, Mir21a, Sec61g, Ell3, Ubiad1, Tefm, Zfp821, Kdm8,
Pdxk-ps, Zfp457, Atxn2, Gpr52, Csf2ra, Atp5mf, Otulin, Btbd2, Gm6623, Nfyb, Tex19.2, Itpkb, Gm11201, N4bp2l1, Phrf1, Snora44, Rbm48, Get1, Add1, Efr3a, Jak3, Zfp696, Tomm5, Cct6b, Eme1,
Wdsub1, Dmxl1, Gp5, Opa1, Ccrl2, Cnnm2, Yipf6, Ccdc85b, Chst14, Setd6, Amdhd2, Snora24, Apbb3, Bbs1, Ythdf1, Ralgapb, Gak, Rinl, Ankle1, Gm5617, Nbeal1, Mapre1, Smyd3, Ap2s1, Nsmce2,
Slc25a11, Arl9, Gmeb2, Marchf8, Ube2v1, 1700086O06Rik, H3c13, Snf8, Dvl2, Tcp1, Bltp3a, Ppa1, Insig2, Ipo8, Acbd3, Pcgf6, Lrp10, Gm11110, Arfgap1, Msh3, Tmem240, Astl, Snora20, Mir322, Ate1,
Uqcrc2, Iqcg, Hdac10, Psma3, Mir3062, Agpat5, Zfp873, Sumo1, Gm16907, 3110070M22Rik, Mir22, Ormdl3, Ptprcap, Mir709, Slx4, Zfp217, Gm1943, Gtpbp6, Snora43, Phf10, Akip1, Naglu, Crtc2, Mtch2, Ube2t,
Snd1, Mre11a, Papola, Sfxn1, Lrrc39, Abce1, Btd, Hyal2, Pheta1, Iffo1, Oser1, Dmac1, Zfp568, Zbtb3, Mm2pr, Pgam5, Cebpz, Slc25a2, Gpr75, Ndufa10, Vrk1, Gmppb, Mir1938, Atp8b3, Psma5,
Mir687, Mfap3, Ranbp10, Tarbp1, Gfm2, Rpl34, St3gal4, Gm16897, Maml1, Mir5136, Pdcd2l, Slc16a3, Klhl20, Tomm7, Ppp1ca, Hk2, Lsm14a, Dnase1l1, Ctxn1, Gramd4, Eny2, Msl1, BC029214, Agfg2, Atg5,
Rplp0, Cyp2t4, Gm15708, Gm6568, Trim56, Eml3, Ttc13, Cldn15, Ndufaf1, Gm16973, Ccdc74a, Ppat, Ttc21a, Abcb10, Pan2, Bnip3l, Neu1, Fam117b, Fam151b, Zfp867, 1700001G11Rik, Bard1, 2310011J03Rik, Dll3, Zfp764,
Plekhm3, Gm5088, Copb1, Snora78, Ccnb1ip1, Zdhhc8, Cd24a, Zdhhc3, Hemk2, Asnsd1, Tex9, Prkar1a, Btrc, Rpl10a, Snora2b, C4a, Gtpbp1, Chchd10, Pask, Adar, Melk, Usp20, Sdhaf2, Haus8, Dnajc7,
Dus1l, Ankrd26, Sft2d3, Echdc1, Cdca4, Hdac1, Prmt5, Aebp2, Vasn, Dnal4, Vcf1, Ifitm5, B130006D01Rik, Tdp2, Skp1, Gm6194, Tlcd1, Frs3, Dis3, Ipo4, Itgb1bp2, Ppwd1, B4galt2, Tmub2, Hsd17b8,
Necab3, Hyal3, Mir126a, Mttp, 1700028I16Rik, Itpkc, Snord57, Fxn, Pak2, Fam91a1, Capn1, Mir3060, Acadm, Donson, Ufm1, Smim15, Iqub, Btf3l4, Exoc3, Smg9, Ugcg, Mir15a, Mir1192, Gda, Slc25a16, Nefh,
Epm2aip1, Uqcr10, Elf1, Commd6, Nfs1, Ankmy2, Psmb3, H2-T22, Tnk2os, 4933440J02Rik, Tet3, Rpl31, Zfp740, Ovca2, Pdrg1, Snora30, Lpar6, Coq8b, Cdc5l, Snora81, Smim26, 9430083A17Rik, Csgalnact2, Rab3gap1, Mcm4,
Zfp959, Glce, Pick1, Mafg, Trp53, Apom, Ccdc121rt3, Fam227a, Mir22hg, Trmt1, Ndufaf5, Psmg1, Exoc7, Mir3058, Afg1l, Osgep, Mir3091, Paf1, Smarcd1, Rbm19, 4732491K20Rik, Klhl35, Reep4, Tmcc2, Marchf2,
Atg2a, Snora19, 3110021A11Rik, Fignl1, Eef1b2, Macroh2a3, Cops7b, Vapb, Dhfr, Smu1, Nphp1, Atf2, Utp11, Psmb6, Kdelr2, Rbm14, C330013E15Rik, Mir3069, Rsrc1, Adsl, Arfgap2, Slc25a29, Zfp623, 5830454E08Rik, Parp6,
Ttc3, Psenen, Vdac3, Rplp1, Hs1bp3, Slc30a5, Atp5pb, Rpl24, Zfp784, Tfam, 4930481A15Rik, Gm15471, H2al1k, Cops6, Mir302d, Psmd4, Mapk1ip1, BC048609, Coq10b, Ttc9c, Cdc23, Mtr, Ttc19, Zfp712, Abcb8,
Mark4, Mgat4a, Mbd2, Vcpip1, Nmnat1, 6330418K02Rik, Erlec1, Atp5f1a, Cptp, Metap1d, 9530068E07Rik, Ppil3, Zfp551, Mir106b, Rpia, Acap1, Smim1, 1700001K23Rik, Aup1, Ap3s2, Pcid2, Commd4, Urm1, Ndufaf6, Slc3a2,
Ppp1cc, Paox, Xpc, Mir3063, Zkscan4, Arhgap45, Zfp608, Syngr2, 2500004C02Rik, Reep5, 9130221H12Rik, Zfp750, Mdm2, Cdca8, Trappc12, Abcb9, Zfp655, Pskh1, Jarid2, Gm10416, Abhd16a, Armcx1, Zfp36, Mars1, Atg14,
Retreg2, Wdr3, Cdc45, Pofut2, Iws1, Ache, Taf6l, Lmna, Haus7, Iqck, Rpl35, Snora75, Gm16287, Ftl1, Zfp949, Zfp523, 4930503B20Rik, Nfix, Gm6402, Tusc2, Qng1, Cyth3, Vat1, Sfxn4, Hdhd2,
Sart3, Fuz, Zfp428, Chml, Fam89b, Hdac5, Pgbd1, Depdc1b, Phpt1, Ube2o, Ctnnal1, Tmod4, Rpl36, Tbce, H2ax, Prr7, Decr2, Slc12a6, Trim17, Adck1, Zfp97, Tmem167b, Zw10, Zfp830, Lztfl1,
Gimap9, Fasn, Eogt, Cyren, Aco1, Drosha, BC033916, Rabggtb, Krt10, Irs3, Gfpt2, Anapc7, Kdelr1, Rfxank, Zbtb22, Eml2, Gla, Baz1b, Ppm1l, Vps4a, Vmn2r29, Zfp280b, Slc25a38, Spmip11, Gm12359,
Bricd5, Ythdf3, Eme2, Hddc3, Nhp2, Chd4, Atf7, Bcl10, Mbd4, Acsl1, Tent5d, Hira, Arhgap35, Uqcrc1, Psmd7, Fastkd5, Ttyh2, Creb1, Shank3, Thap11, Kntc1, Klhl7, Ipo9, Exoc1, H2-T24,
Rbm10, Efhd2, Fgf2, Gtf2ird2, E330033B04Rik, Hspa1b, Cnppd1, Slc25a31, Dok3, D4Ertd617e, Net1, Zfp771, Pheta2, Synj1, Mir93, Myef2l, Gtf2a1, Tbxas1, Mustn1, D130043K22Rik, Vdac1, Entpd4, Cyc1, Gm2011, Ap2b1,
Catsperd, Patl1, Ydjc, Haus3, Grn, Ptp4a2, Sdf2l1, Mir497, Vrk2, Fermt3, Thumpd2, Rnasek, 9230114K14Rik, Prrc2a, Mgat2, Pofut1, Csnk1g2, Qpctl, Slc30a1, Ppifos, 2310061I04Rik, Brwd1, Mrpl34, Rabepk, Lonrf2,
Plekho2, Btbd6, AI846148, Cdca3, Xrcc5, Gm4349, Sphk2, Clic3, Csf2rb, Pitpnm1, Gmnn, Snord12, B4galnt1, 2310010J17Rik, Ppm1b, Exoc2, Zyx, Pparg, E130018N17Rik, Pigbos1, Syf2, Rsrp1, Pla2g2a, Cfap141, Zrsr2-ps1,
Ankmy1, Elp3, Pde6g, Ptov1, Pawr, Tfcp2, Prorp, Irs2, Rtf2, Lzts1, Tm2d3, Ppme1, Sla2, Clptm1l, Chd8, Psma2, Gpr150, Mkrn3, Zfp788, Dmpk, Gen1, Gm12191, Hspa1a, Slc26a10, 4930577N17Rik,
Zc3h4, Mcm5, Fam110a, Ehbp1l1, Jun, Usp28, Mdm4, Tgif2, Larp7, Ahctf1, St6galnac3, Junb, Rbis, Kmt5a, Erc1, Slc4a2, Mbtps1, Ik, Heatr5b, Snora23, Timm23, Aasdhppt, Btbd7, Scarb2, Spmip1,
Patz1, Mir302b, Cyb5b, Ppp1r18, Zxda, Slc66a1, Snora41, Eldr, Mc1r, Men1, Ifi30, Trmt6, Foxred1, Senp6, Usp21, Zbtb47, Parp1, Zfp780b, Slc39a3, Atp23, Arpc3, Mir3068, Tmem41a, Btf3, Slc22a23,
Cntrob, Fam220a, Eno1, Snord52, Ctdnep1, Mir467a-10, Sptbn4, Cfap410, Tapbp, Hpf1, Hmg20b, Mir26b, 1810021B22Rik, Prrt2, Mir1905, Znhit2, Atad3a, Ap3s1, Zmiz2, Tubgcp6, Ppm1g, Adprh, Tsr3, Rraga, Atf7ip,
Mcat, Atg4a, Elp2, Zfp267, Mtss1, Fastkd1, Acbd6, Anp32e, Hadhb, Dusp2, A530013C23Rik, Zfp748, Ap1b1, Blvrb, Asb17os, Irgq, Aco2, Tsr1, Timeless, Ifngr1, Acad8, Bcl2, Slc25a18, Dapk3, Wdr4,
Mul1, Timmdc1, Mir669i, Il4, Smyd4, Gng14, Arfgap3, Rbm43, Pcgf3, Csnk1g1, Ccar2, Zfp566, U2af1l4, Nudt19, Rnf157, Pwwp3a, Ttc7, Fus, Psme1, Cd248, BC018507, Plekha3, Arhgef25, 1700012D01Rik, Cops4,
Hsd3b7, Nr1h2, Rif1, Mir302a, Grin3b, Ttf1, Acads, Ackr4, Spdyaos, Klhl9, Emc9, Chp1, Plekhg2, Isyna1, Usp19, Mbd6, Plekha7, Gm16523, Scarna13, Lsmem1, Zscan2, Mir16-1, AI480653, Cdc37, Akr7a5,
Mir669b, Ttc39a, Zfp609, Cdca5, Vipas39, Atp5mc2, Ppid, Cd2bp2, Mir1896, Ppp2ca, Park7, Prkdc, Sarnp, H2-T23, Fahd1, Zfp719, Abcc10, Dtnbp1, Ankrd13a, Tceanc2, Nfx1, Hmox1, Slc25a10, Mtmr10, Manf,
Clasp1, Ipmk, Cntd1, Spag8, Ptpn7, Nr2c2, Neil3, Klhl18, Msantd4, Mapkap1, 2210408I21Rik, Plekha4, Glud1, Romo1, Fcsk, Zfp799, Polr1has, Prmt6, Snord73b, Kiss1r, Nop56, Gm10941, Tymp, Lrrc24, Sumo3,
Anapc5, Msh5, Crtc3, Atf4, Atp6v0c-ps2, Chfr, Eid2b, 1600012H06Rik, H4c3, Zc2hc1b, Trappc2l, Pex39, Smdt1, Ppm1f, Nudcd1, Tubgcp2, Med1, Mapda, Cdc40, Ifi35, Emc4, Popdc2, LTO1, Zfp746, Mdc1,
Bcl7a, Rbm28, Rbm42, Abcc1, 1700084E18Rik, Gfm1, Spata25, Slc25a17, Nubpl, A930019D19Rik, Mrpl53, Med7, Mapkapk5, Med6, Mir200c, Tmem14c, Aen, 1110019D14Rik, Scarf1, Msmp, Npepl1, Nr2c1, Ap1m1, Acly, Prmt7,
Cyb561d1, Twf1, Mir5114, H3c14, Eola1, Nubp2, Rps2, Fam117a, Nipal3, Smim33, Sipa1l3, Mir704, Cpsf1, Scyl1, Zfp869, Guca1b, Ppig, Nemf, Micos13, Sap30l, Pgghg, Gga3, Cdca7, Atl1, Snord42a,
Snora7a, Pard6b, 1110059G10Rik, Snora65, Nhlrc4, Pde3b, Xpa, Mir3112, Pfkfb1, Cetn4, Pibf1, Il11ra1, Mecr, Fcnb, Nmnat3, Rpl26, Psmc3, Blvra, Trappc1, Bex3, Srd5a1, Mir34b, Phospho1, AI848285, Ipp,
Hdgfl2, Nrde2, Mir693, Sh3bgrl3, Uggt1, Sec24c, Ppm1m, Ttc4, Elac2, Aldh16a1, Hexim2, Pds5a, Hint2, Cilk1, Aspscr1, Cyb5r1, Amh, Atf6, Mir144, Dmac2, Coa7, Parp9, Rex1bd, Ippk, Gmeb1,
Catsper2, Dhrs1, Ttc16, Med8, Ppia, Hamp2, Slc25a35, Morc2a, Fndc5, Zfp637, Cnot7, Mir30e, Sec61b, Terc, Mydgf, Mdp1, Zfp777, Tfb2m, Agfg1, Gtpbp3, Capn10, Tm6sf2, Anapc4, Fbxw4, Acadvl,
Apaf1, Nudt22, Gnasas1, Zfp948, Niban3, Rbm17, Elp5, Mtx1, Smg6, Zfp825, Sir2l1, Ca5a, H1f6, Ube2m, Chka, Edc4, Mtf1, Tent5c, Tdp1, Sh2b3, Psmb2, Pspn, Yipf1, Zfp688, Actl7b,
Zfp706, Gper1, Galk1, Ggact, Tpst2, Zfp593os, Slc35d1, Nek9, 1700067K01Rik, Psmd5, Osbpl7, Acap3, Ckb, Atg3, Esyt1, Actl6a, Gm16853, Plrg1, Aspn, Snora61, Ascc1, Rufy3, Rapgefl1, Tubgcp5, Xbp1,
Plekhn1, Xrra1, Haus4, Snora15, Zfp36l1, Mcm6, D5Ertd579e, Alkbh3os1, Flot1, Zfp772, Arhgef39, Mir669e, Ulk4, Ntmt1, Cpsf3, Acad9, AI597468, Aifm3, Cpeb3, Pias4, 2010009K17Rik, Nudt13, Iscu, Tbxa2r, Rps15a-ps4,
Ptgr2, Zbtb4, Kpna3, Baz1a, Sowaha, Higd1a, Ube2a, Prkrip1, Elovl5, Nudt21, Stradb, Slc25a13, Las1l, 2610524H06Rik, Mau2, Mdh2, Cnot10, Flot2, Tmprss12, Kri1, Map7, Slc30a10, Lsm14b, Txlna, Copb2,
Bdp1, Wfikkn1, H2ac21, 1700034H15Rik, Atp5if1, Rps27rt, Usp6nl, Rnf215, Zfp280d, Synrg, St6galnac2, Uqcc5, Atxn3, B9d2, Tcf3, Atp8a1, Ankrd13c, Mir466i, Mterf1a, Smg5, Ubap1l, Bckdk, Smc3, Mir186, Cpsf2,
Psma7, Mir1839, Micall1, Uqcr11, Gnat2, Tas1r3, Bcl7b, Tubgcp3, Slfn2, Trmt5, Gm12503, Socs4, Tfpt, Arhgef1, Mir351, Plxnc1, Ptpn1, Pdpk1, Lmf1, Nanos1, Ncoa4, Yae1d1, Ptrhd1, Snca, Cyb5d1,
Adh5, Cse1l, Higd2a, Tonsl, Nron, Fcer1g, Kbtbd6, Dus3l, Pop7, Adig, Hmces, Eif4a1, Rpl19, Hba-a1, Klhl24, Ammecr1l, Kpnb1, Urgcp, Rbm22, Mir301b, Lrrd1, Mppe1, Pold4, Prr18, Atg9a,
Coxfa4l2, Dcaf11, Camkk2, Ccdc97, Trem3, Hoatz, Rpl23, Klf6, Polr3gl, Hmg20a, Pabpn1, Ywhaz, BC003965, Ptpre, Cops2, Mms22l, Yy2, Hdac7, Slbp, Mir3572, Capns1, Klhl12, Dhps, Dkc1, Smyd5,
Ube2z, Mtrf1l, Ap3b1, Frey1, Nek11, Zfp952, Gys1, Gng13, Ubox5, Fdft1, BC090627, Mtg1, Strada, Mgat4b, Birc3, Jmjd8, Fam209, Ing1, Arhgdib, Ppie, Zfp810, MIR3096, Ndufb11, Fnbp1, Efnb2,
Gm16938, Spring1, Cops5, Erg28, Zcchc17, E130215H24Rik, Slc43a1, Chpf, Atp5mc1, Sgms1, Tsnaxip1, Anapc2, Oaz1-ps, Cd274, Tspo2, Rps15a-ps6, Capn15, Ifitm2, Nploc4, Ggn, 1700030K09Rik, Gga2, Gpr146, Bltp2, C4b,
Mki67, Clasp2, Upk1a, Anp32b, Kpna4, Bub1, Zfp703, Cfap97, Hacl1, Wdr5, A330023F24Rik, 9330151L19Rik, Manba, Nfkb1, Aff4, Ndufaf3, Hycc1, Hapstr1, Gatc, Slc25a47, Acp6, Mettl26, Arl16, Parl, 1700001K19Rik,
Prrc2b, Ube4a, Sass6, AI450353, Hmgxb3, Crtc1, 3110001I22RIK, Slc26a1, Dus2, Nmrk1, Ubfd1, Prrc2c, Psmg3, Gramd1a, Cmtm7, Cstf3, Ap2m1, Zfp942, Zbtb1, Pgap2, Ten1, Unkl, Dynlt4, Lpar2, Psmg4,
Lmln, Rag2, Ocm, Ppp4r1l-ps, Gpatch2, Supt4b, Mtx3, NAT6, Zbed6, Hsf4, Trmo, Mir378b, Ldlrad1, Abcf2, Zfp708, Slc25a15, Plekhm1, Hspb3, Nfe2, Slc25a22, Pak6, Tfip11, Camk2g, Zfp865, Trappc10,
Rgs2, Psme3, Chuk, Ap2a1, Mir103-1, Mir3066, Cpeb4, Vrk3, Klhl10, Brms1l, Arl4d, Tmem270, Marchf5, H4c12, Chd5, Slc22a20, Acad12, Atp5f1e, Tsacc, Kcnn4, Rbm45, Airim, Stambp, Gcnt7, Acp2,
Dhrs3, Thumpd3, Snora17, Zfp715, Myl6b, Pcolce, C1galt1, Gan, Ap1g2, Kcnj14, Igfals, Cdc34, Gm16675, Prrg2, Timm50, Champ1, Kpna6, Iars2, Acrbp, Ttc33, Prob1, Pla2g4c, Tbr1, Rab11b, Nek4,
4833420G17Rik, Ccdc116, 4930549G23Rik, Gskip, Elof1, Gpt, Usp46, Mirlet7g, Prmt1, Particl, Zfp954, Mier1, Snord35b, Rpp25l, Unc45a, Gm4013, 3000002C10Rik, Dpf1, Mir3473c, Mirlet7d, AIM1, Ubqln2, Frs3os, Tbk1, Ttc17,
Snx6, Or5p58, Cpsf7, Eif3j2, Gba1, Zfp768, Armc5, Smarce1, Mepce, Unc50, Gm11944, Timm8b, Ripor3, Gm2061, BC003331, Bud31, Pdcd7, Zc3h10, Cilp2, Atic, Picalm, Arhgap17, Ghdc, Jmjd4, Tti2,
Gls, Psmd2, Snora28, Fam13b, Impact, Elf2, Steap3, Csde1, Fan1, Mtor, Triap1, Ube3b, Gm9776, Cstf2, Prnp, Pcyox1l, Smim3, Parp2, Ascc2, R3hcc1, Rpl21, Ctnnbl1, Nscme3l, Bmi1, Haus5,
Prc1, Gss, Isg20l2, Shld2, Acat3, G6B, Gm12250, Arl10, Fam32a, Snx9, Prmt3, Igf2r, AK010878, Golph3l, Zfp654, Peg13, Eef1akmt1, Tubb2a-ps2, C130060C02Rik, Mir669g, Dnali1, Zfp956, Acp4, Ptpra, Zfp472,
Tstd1, Tmprss9, Szrd1, Slc25a51, Vamp2, Pde4a, Dhcr7, Tmem179b, Cage1, Pcif1, Zwint, Rplp2, Yipf4, Accs, Fem1al, Mcph1, Ttc27, Msi2, Slc9d1, Hnrnpul2, Emc8, A330069E16Rik, Gm16617, Cops8, Nkpd1,
Birc5, Fastkd2, Zfp652, Atl2, Zfp622, Mir3097, Zranb1, Klc1, Kcnrg, Ythdf2, Mcm8, Ppp1r8, Mdh1, Tmem204, Cdc26, Tmem80, Zxdb, Celsr1, Myo18a, Timm44, Nfkb2, Zfp524, Zfp639, Mgrn1, Rasl10a,
Ttyh3, Med4, Kif7, A330032B11Rik, Pfkfb2, Pex12, Nsd1, Tas1r1, Eno3, Nlrx1, Snord88a, Tmem185b, Syngr4, Ddah2, Sgo1, Yipf3, Rgs18, Ppp1r2, Zfp280c, Rdh5, Sos1, Neurl2, Lime1, Cct6a, Armc6,
Atg16l1, Tfpi, Setd2, Acaca, Sfxn3, 4933422A05Rik, Llph, Abcg4, Qdpr, Lin37, Ccdc137, Mcm7, Plpp5, Gm12522, Dek, Wdr45b, Zfp963, Ttf2, Slc25a26, Hdac11, Gmip, Erln, Klhl11, Maea, Fer,
Zfp868, Iars1, Parp3, Tmem131l, Parn, Mir669m-2, Sf3b5, Emc10, Nek1, Tm2d2, Hyi, Exoc8, Mirlet7f-2, Exoc5, Rpl37, Pabpc4, Cables2, Mir103-2, Zfp758, Lrrfip2, Smim20, Fdx2, Zfp691, Adprm, Ybx1,
Ankle2, Ufl1, Actb, Zfp644, 4930502E09Rik, Klhl25, Miso1, Sdhaf1, Cfap70, Mir669c, Pgam2, A930041C12Rik, Slc25a34, Rnf225, Hddc2, Pop1, Actl10, Gabrr2, Haghl, Qars1, L3mbtl2, Usf3, Nrarp, Abhd17b, Tbl3,
Intu, Gm16796, Adnp, Nif3l1, Dnaaf5, Nat8, Erich1, Rbm15b, Sumf1, L3mbtl1, Mbd1, Emc1, 0610039K10Rik, Ttc14, Nsfl1c, Hbb-b2, Tmem170b, Slx1b, Slc43a3, Zfp940, Msl2, 1810044D09Rik, Dscc1, Mirlet7f-1, Rpl41,
Neil2, Nudt18, Slc4a1, MIR3096B, Adra2a, Cul4a, Ppa2, Rit1, St7, Stmn1-rs1, Entpd7, Emg1, Hspa1l, Acot13, Mir365-1, Pop4, Ilrun, Fbxo48, Pabpc1, Adi1, Psme2, Tprkb, Stmp1, Frs2, Slc9a8,
Exoc4, 0610040B10Rik, Xrcc6, Rrn3, Zdhhc7, Ptpn2, Cep83os, Impdh1, Nudt17, Ivd, St3gal5, Sart1, Dele1, Mtmr14, Nsmce1, Zrsr2, Rbm8a, Fdxacb1, Vasp, Mavs, Slx4ip, Fastk, Samm50, Wdr20, Zfp689,
Tedc1, Msmb, Rab3gap2, Rragc, D17H6S53E, Eea1, Spata32, Smg7, Cracd, Rab25, Ermard, Slc16a1, Mknk2, Slc3a1, Numa1, Ldhd, Snora34, Zfp605, Rsad1, Ypel3, Cacybp, Rbm18, Ube2s, Gm4285, Fam120b,
Ntaq1, Btbd1, D030056L22Rik, Rpl38, Mdn1, Hectd4, Cyba, C2cd2l, Slc25a44, Cuedc2, 9130401M01Rik, Snord73a, Snord7, Ptpa, Syngr3, Anks3, Psma6, Cib1, Actl7a, Rbm33, Gsr, Ppip5k2, Atcayos, Zmpste24, Ganab,
Herpud1, Dhdh, Mir669h, Syne4, Gpr25, Smim5, Smim41, 0610030E20Rik, Hyou1, Fam131a, Nhlrc2, Hhex, Enoph1, Lats1, Atg13, Lysmd4, Gm9895, Mir669k, Cnpy2, Jak2, 1700064J06Rik, Rpl14, 2410002F23Rik, Kcnk7, Angptl7,
Mir3067, Cic, Pabir1, Cldn20, Pip5k1a, Agpat4, Gypa, Parg, Zfp939, Commd8, Pygo2, Ptprv, Snord91a, Siah1b, Atxn7, Ppp3cb, Tubgcp4, Nrbf2, Zranb2, Ica1, AU022252, Vamp8, Slc25a42, 2310015A10Rik, Dcaf12,
Ptp4a1, Vps51, Ech1, Hal, D430020J02Rik, Lysmd3, Armcx5, Abca3, Irf7, Fam219b, Ell2, Psmd9, Sars2, St6galnac4, Adrm1, Zfp653, Mir142, Mir302c, Ngdn, Tug1, Gpaa1, Trappc11, Prkar2b, Mtf2, Lmo2,
Snora33, H3c15, Ythdc1, 1700120C14Rik, Mcm2, Rnf145, Cdkl4, Secisbp2, Mapkapk3, Cdc42ep4, Slc25a28, Setd5, Plxnb1, Mcee, Mis18bp1, Adpgk, Psmc6, Glyctk, Ppp2cb, Mir1933, 1110006O24Rik, Dpm3, Psmg2, 4933406I18Rik, Psma1,
Ylpm1, Efcab11, Cyb5d2, Jpt1, Pip5kl1, Abcf1, Zfp661, Ankrd13d, Psmb7, Lactb2, Hs6st1, Irf2, 5031439G07Rik, Zdhhc5, Dph7, Haus2, Pgpep1, Tango2, Gm20604, St3gal3, Stx17, Chd6, Mfap2, Zfc3h1, Vamp5,
Rpl29, Obi1, Gm6548, Ccar1, Prkd2, Haus6, Nkiras2, Lage3, Zfp944, Mab21l2, Dhrs4, Zfp738, Wrnip1, Mir339, Zdhhc6, Ghrl, Mir669j, Vdac2, Exoc6, R3hdm2, Tasor, Fadd, Coasy, Tssk4, Zfp930,
Depdc5, Msh4, Armc8, Tmem253, St6galnac6, Ggcx, Oxld1, Slc5a5, Gm16861, Ndufaf2, Vps4b, Pclaf, Trappc6b, Nr3c1, Maf1, Haus1, Tulp2, Gm14023, Tcap, Commd5, Snord22, Vps26c, Zfp800, Zfp866, Tmub1,
Nxf1, Mllt6, Utp14a, Prcc, Gal3st2b, Zfp943, Zbtb6, Saal1, Tecr, Rin1, Tspan14, Meaf6, Arhgef4, Ndufa11, Snora62, Sh2b1, Smim7, Abca7, Zfp747, Acp5, Bpnt2, Gypc, St3gal2, Kyat1, Axin1,
Cfl2, Trak1, Snora5c, Klhl26, STXBP3A, R3hcc1l, Zbtb9, Nat8f1, Atp5mc3, Lypla2, Ginm1, Mir1929, Taf10, Zfp707, Ptprj, Cops3, Smc6, Gm13710, Marchf6, Abcd1, Nek8, 1810009A15Rik, Mir877, Larp1, Uevld,
6430706D22Rik, Csnk1a1, Egfl8, Ripply3, Ap3m1, Mtmr12, Acy1, Kpna2, Mark3, Tbx6, Magoh, Zfp628, Polr1h, Nek7, Cdc73, Cebpzos, Gdi1, Dnajc4, Ecm2, Rab11fip4os1, Ticam1, Slc30a9, Kbtbd7, Sycp1, Sidt2,
Rab40c, Mcl1, Col11a2, Taf5, Scn1b, Cd320, Ephx3, Rpl11, C2cd4a, Smc4, Tex264, Cops7a, Hdac3, Orai3, Mir3094, Zfp574, Ppp1r27, Wbp1, Pbdc1, D330050I16Rik, Msrb3, Dlx2, Cfdp1, Letmd1, Trappc6a,
Nek3, Fchsd1, 1810013A23Rik, Snord23, Slu7, C130036L24Rik, 4933431G14Rik, Slc18a1, Med9, Btg1, Maff, Ngrn, Prr3, Sec13, Orai1, Snora69, Adck2, Rilp, Nrbp2, Rpl17, Rab22a, Ppil2, Abhd11os, Edem1, Lrrtm2,
Slc25a40, F2rl1, Arhgdia, Zfp958, Gaa, Ddx19b, Depdc1a, Cbfa2t3, Gjd3, Snx4, 6430550D23Rik, Tagln, Chaserr, Mir503, Tprg1l, Commd9, Endog, Nek6, Mir1a-2, Tcta, Pfkfb4, Emc6, Lrrc4, Snora70, Slc5a3,
BC029722, Dbil5, Rpl10, Psors1c2, Rnf227, Rell2, Mylip, Il17c, BC022687, Hp1bp3, 4930479D17Rik, Nhsl3, Elk1, Rpl39, Mpc1l, Pcnx3, Ndufa13, Pgam1, Psmf1, Dennd6b, Osbpl2, Pkn3, Mir3100, Kctd4, Mir3077,
Nubp1, Plekhj1, Ppip5k1, Smc5, Zfp598, Eif3j1, Csf2rb2, Zbtb32, Hdac4, Ndufab1, Zfp667, Slc66a3, Mst1, Ciart, Zfp747l1, Mir1943, Aars1, Rac3, Gm19557, Tnfsf9, Snora68, Mtbp, Tom1l1, Mir669a-11, Armc7,
Utp25, Pebp1, Atp8b1, Elp6, Ttc36, Higd1b, Ier3ip1, Mir133a-1, Rbm4b, Tmem278, Rpl22, Prkci, Afg3l1, Slc39a13, Galns, Irak4, Sh3glb2, Ppif, Psmd8, Rabggta, Mier3, Klc4, Zfp870, Hbb-bs, Dlg1,
Yipf5, Hic2, Togaram1, Slc48a1, Mylk3, Mitd1, Mir3087, Btg2, Mon1b, Fkbp15, Rab33a, Mafk, Phlpp1, Nipa2, Cdk5r1, Zfp553, Cdc20, Sapcd1, Noxo1, Ube2n, Cs, Gstp1, Maip1, Trim7, Bcl7c,
Bud13, Parp4, R3hdm1, Cycs, Kcmf1, Sipa1, Col10a1, Cldn3, Rbm25, Slc16a4, Get4, Socs1, Commd3, Sar1b, Klf1, 4930528A17Rik, Baz2a, Sag, Daam1, Rrbp1, Snord53, Psmd14, Tspan31, Acox1, Spin1,
Arhgef18, Rprd1b, Arsa, Cyb5r4, Psmc2, Troap, Acot11, Smad6, Acox3, Selenos, Syne3, Platr14, Rsph9, Fam229a, Adam1b, Ptger4, Tspan32, Oxa1l, Vamp3, Pip5k1c, Ppdpf, LOC100504703, Spata33, Avil, Vps53,
Sod1, Nlrc3, Stkld1, 1810030O07Rik, Sapcd2, Foxred2, Vps45, Reep3, Or5m3b, Eefsec, Mir330, Copg2, Ttc1, Ppp1r7, Zc3h3, Tbl2, Snap47, Nipa1, Reep2, Il10rb, Bet1, Hes6, Abhd17c, Angel2, Zcchc18,
Thumpd1, Rpl13, Zfp709, Sigmar1, Slc25a12, Xrcc1, BC037704, Preb, Ndufb10, Zfp763, Ppm1d, Zfp599, Irf9, Syngr1, Psmc1, Aifm1, Itgb1bp1, Mir25, Gm16845, Snora52, Tmem91, Mprip, Irf3, Ehbp1, Sltm,
Ears2, Purg, Ptpn6, Tfb1m, Neu3, Snora21, Zfp790, Snord104, Bub3, Gdpgp1, Mtg2, Atg4d, Nkx2-4, Ly6g5b, Snord11, Cipc, Agpat1, Pcgf1, Ids, Fnbp4, Sh3glb1, Hacd1, Bacc1, Kcnab3, Snx5,
Tspan33, Dxo, Arhgdig, Hadha, Neurl3, Aopep, Armc10, Ino80b, Tomm6, Fkbp1a, Nrip3, Klhl17, Mir3061, Garin5a, Fam24a, Rusc1, Zfp592, Bola1, Arl8a, Faf2, Mir195a, Nr2f6, Rrh, Dhx9, Dnase1l2,
Ttc5, Hspa2, Hacd2, Dlat, Cstf1, Poglut2, Tmco1, Ap1s1, Slc46a3, Perm1, Rbm7, Cstf2t, Fuom, A430090L17Rik, Nectin2, Gamt, Dido1, Fkbp1b, Id1, Fam20b, Ube2i, Pan3, Gfer, Sumo2, Cyb561d2,
Rpl28, Flt1, Jmy, Ppp1r2-ps3, Mir669m-1, Gm8615, Cpsf4, Arl15, Atg7, Hnrnpul1, Sphk1, Nxt1, Nudcd2, Gm20605, Smarcd2, Lars2, Gm12238, Ankrd63, Rasl11a, Psph, Rmnd1, Ythdc2, Nfu1, Iah1, H13,
Mir3103, Ankrd48, Bdkrb1, Zfp961, Tmem183a, Spaca4, Mapkapk2, Snord96a, E130308A19Rik, Rbm38, Rpl18, Rabep2, Gm20753, Tial1, Arhgap21, Hbb-b1, Tdg-ps2, Pcp2, Fastkd3, Mir150, Bsg, Gtpbp8, Reep6, Trmu, Cnpy4,
Ensa, Cep295, Col23a1, Gm16677, Entpd6, Atf6b, Poglut1, Mcm3, Zfp617, Atg4b, Tmem184c, Gm9961, Ociad1, Nfya, Zfp692, Klhl21, Ilkap, Mrm2, Xrcc2, Ube3c, Rpl27, Pdcd6ip, Ip6k2, Adck5, Gns,
Skic3, Cyb5rl, Fbxo46, Eif4e2, Fam120a, Cdc16, Nek2, Atg2b, Creg1, 2510002D24Rik, Cdk2ap2, Vav1, Armc9, H2bc21, Morf4l1-ps1, Zfp593, Acss2os, Chkb, Tmco6, Marchf3, Ddit4, Wrn, Siral2, Socs3
